PMC9714459-DataSheet3.xlsx-Supplement 3A-1037 Elements Included Exclusively In MSC MSC
Homo sapiens, Enrichr library Rummagene transcription factors

Study: PMC9714459
Set type: gene sets mined from supplementary tables of open-access papers
Resource: https://rummagene.com/

Genes (970):
ABCA4, ABCA5, ABCA9, ABCC6, ABHD10, ABHD2, ABI3BP, ABL1, ABTB3, ACSL1, ACSL5, ACSS1, ACTN1, ADAMTS12, ADCY4, ADGRE2, ADGRE5, ADGRG2, ADGRL2, ADSS1, AFAP1, AFAP1L1, AFG1L, AGBL3, AGMAT,
AGRN, AIG1, AKAP17A, AKAP17BP, AKR1B10, AKR1B15, AKR1C1, AKR1C2, AKR1C3, AKR1C4, ALAS1, ALDH3A2, ALDOA, ALDOC, ALKBH5, ALPK3, ALPL, AMOTL1, ANGPT2, ANGPTL2, ANKRA2, ANKRD28, ANKRD29, ANKRD35, ANKRD37,
ANO7, ANPEP, ANXA9, APBB1IP, APOE, APOL1, APOL2, ARAP3, ARC, ARHGAP18, ARHGAP19, ARHGAP22, ARHGAP29, ARHGEF2, ARHGEF28, ARHGEF6, ARHGEF7, ARID3A, ARID5B, ARL4D, ASB5, ATF5, ATG4C, ATG9A, ATM,
ATP13A3, ATP1A1, ATP1B3, ATP7B, ATP8B4, ATXN1, ATXN1L, B4GAT1, BAIAP2L2, BAK1, BBOX1, BCL11A, BCL2L1, BCL3, BCL9, BCL9L, BDKRB1, BDKRB2, BEX1, BEX2, BFSP1, BHLHE40, BIRC6, BLK, BLTP2,
BMERB1, BMP6, BMPR1B, BNC1, BNIP3, BNIP3L, BRD4, BRPF3, BRSK1, BTF3L4, BUD31, C1GALT1, C1GALT1C1, C3AR1, C5AR2, CABIN1, CABP1, CACNB2, CADPS, CALCOCO1, CAMTA2, CANX, CAPG, CARD6, CARD9,
CARHSP1, CASP7, CAV1, CBS, CC2D2A, CCBE1, CCDC106, CCDC13, CCDC170, CCDC190, CCDC68, CCDC69, CCDC78, CCL5, CCL7, CCN1, CCN4, CCN5, CCND1, CCND3, CCNJL, CD14, CD226, CD302, CD36,
CD47, CD59, CD9, CDC50B, CDH10, CDH6, CDIPT, CDK18, CDKL1, CDKL5, CDKN1B, CEBPG, CENPV, CEP170, CEP290, CEPT1, CERS6, CFAP54, CGB1, CGB2, CGB3, CGB5, CGB7, CGB8, CHAC1,
CHEK2, CHI3L1, CHRNA9, CHST7, CHURC1, CIBAR1, CIRBP, CISD1, CLDN6, CLK3, CLSTN3, CMIP, CMPK2, CMTM4, CMTM8, CNIH3, CNKSR3, CNOT8, CNR1, CNTLN, CNTRL, COL10A1, COL25A1, COL4A1, COL4A2,
COL6A3, COPS4, COQ2, COX7A2L, COXFA4L2, CPED1, CRACDL, CREBL2, CRLF2, CROCC2, CRP, CSF1, CSNK1E, CSRP1, CTBP2, CTDSPL, CTNNA1, CTSL, CTSV, CXCL1, CXCL2, CXCL3, CXCL5, CXCL6, CYGB,
CYP2D6, CYP2D7, CYP2E1, DALRD3, DAPK2, DARS1, DCAF15, DCP1A, DCUN1D3, DDX18, DDX60, DES, DGCR8, DGKD, DHRS3, DHX32, DIRAS1, DLG1, DLX2, DNAJB2, DNAJB4, DNAJB6, DNAJC10, DNAJC13, DNAJC6,
DNALI1, DNER, DNM1, DOCK8, DOCK9, DOK5, DOP1B, DPEP1, DPH7, DPP4, DPY19L4, DPYSL3, DRP2, DSEL, DST, DUSP16, DUSP2, DUSP5, DUSP8, DVL3, DYNLT2, EEF1A1, EEF1A1P5, EFCAB11, EFCAB7,
EGF, EHD1, EHD2, EIF1, EIF2S3, EIF2S3B, ELK3, EML1, EMP3, ENC1, ENPP4, ENPP5, EPB41L4B, EPGN, EPHB2, EPS8, EPS8L2, EPSTI1, ERLIN1, ESR1, EVA1B, EVI2A, EVI2B, F2R, F2RL2,
FAM149A, FAM167A, FAM168B, FAM180A, FAM20A, FAM20C, FAM219B, FANK1, FAXC, FAXDC2, FBLIM1, FBN2, FBXO41, FCRL6, FEZ2, FGD4, FGF10, FGF11, FGF7, FLOT1, FMO2, FOSL2, FOXP4, FRMD4A, FRMD4B,
FRY, FSIP1, FUZ, FZD4, FZD5, GALK1, GALK2, GALNT15, GALNT6, GAP43, GAPDH, GARRE1, GAS1, GATA6, GBGT1, GCKR, GCNT1, GDF7, GDI1, GFPT2, GGT5, GGT7, GLDC, GLIPR2, GLMP,
GLRB, GM2A, GMPR, GNA14, GOLPH3L, GPD2, GPI, GPR146, GPR39, GPT2, GRB10, GRIA3, GSE1, GSR, GSTM4, GTF2IRD1, GTF3C6, GTPBP2, GTPBP6, GYS1, H2AC4, H2AC8, H2AJ, H2BC11, H2BC13,
HABP4, HACD3, HAS3, HAT1, HAUS4, HCCS, HCK, HDAC1, HDHD5, HECA, HECW2, HERC1, HERC6, HERPUD1, HES2, HFE, HHIP, HIVEP1, HK2, HMGA1, HOMER1, HOXA11, HR, HRH1, HSD11B2,
HSD17B11, HTATSF1, HTR1B, IFIT3, IFNAR2, IGF2, IKZF2, IL13RA2, IL18, IL1R1, IL6, IL6R, IL7, IMPA2, INHBE, INKA2, INPP5A, INSYN2B, INTU, IQCE, IRS2, ITGA10, ITGB3, ITGB8, ITM2C,
ITPK1, ITPRIPL1, ITSN1, JAK2, JPT2, KCNB1, KCNC3, KCND3, KCNH1, KCNJ15, KCNJ6, KCNT2, KCTD1, KCTD11, KCTD15, KCTD16, KCTD20, KCTD3, KCTD5, KDM2A, KDM4B, KDM4C, KDM5B, KDM6B, KDM7A,
KHDC4, KIAA1191, KIAA1217, KIF16B, KIF21A, KIT, KLC2, KLF2, KLHL36, KMT5B, KRT18, KRT33A, KY, KYNU, LAIR1, LAIR2, LAMA3, LAMB3, LAMP2, LANCL2, LAPTM4B, LDB2, LEPR, LHB, LHFPL6,
LIF, LIPH, LMO4, LNX1, LONP1, LOXL2, LPAR6, LPIN2, LPXN, LRFN1, LRIG3, LRRC34, LRRC75B, LRRC8E, LRRFIP1, LRRIQ1, LRRK2, LTBR, LTF, LYN, LYRM7, M1AP, MAGI1, MAGI2, MALRD1,
MAML1, MAN1A1, MAP2K1, MAP2K2, MAP3K5, MAP3K7CL, MAP3K9, MAP4K4, MARCHF10, MARCHF5, MARS1, MASP1, MBNL3, MDC1, MDK, MED27, MEF2D, MEGF10, MEGF9, MELTF, MEST, METTL9, MEX3A, MFSD2B, MGAT4C,
MGLL, MGME1, MICOS10-NBL1, MID1, MIDN, MILR1, MIOS, MIOX, MIPEP, MLLT1, MMD, MMP28, MN1, MPP2, MPZ, MRGPRF, MRPS34, MSL1, MST1, MST1L, MTCL1, MTHFD1, MTHFD1L, MTHFD2, MTMR3,
MUS81, MVB12A, MVP, MX1, MX2, MYH9, MYO1D, MYO1F, MYO6, NADSYN1, NAGLU, NAPEPLD, NARF, NBL1, NCKAP5L, NCS1, NDFIP2, NDRG1, NECTIN1, NEK11, NETO2, NFATC4, NFE2, NFKBIZ, NHS,
NIPAL2, NISCH, NKAIN2, NKIRAS2, NLGN2, NME5, NOP10, NPY2R, NSMF, NTRK3, NUAK1, NUDCD2, NUDT3, NUDT6, NUMA1, NXPH4, OASL, OGDH, OGN, OSBPL10, OSBPL5, OSR2, OSTF1, P2RX1, PACS1,
PACSIN2, PADI1, PADI2, PAG1, PARP14, PARP3, PARP4, PARP6, PCDH18, PCNA, PCSK1, PCSK5, PCSK6, PDE4DIP, PDGFRA, PDXK, PEBP4, PF4, PF4V1, PFKL, PFKP, PGAM1, PGAM4, PGAP6, PGBD1,
PGBD2, PGF, PGK1, PHF13, PHF19, PHF2, PHF20, PHF8, PHKA1, PHKG1, PHLDB2, PIGB, PIK3C2B, PIK3CA, PIM1, PKD1L1, PKP1, PLA2R1, PLAC1, PLAT, PLAU, PLEKHA8, PLEKHA8P1, PLEKHG2, PLIN4,
PLOD2, PLPP3, PLXNA2, PML, PNMA2, PNPLA2, PNPLA7, POGZ, POLR3D, PPFIBP1, PPME1, PPP1R15B, PPP1R18, PPTC7, PRELID2, PRIM2, PRKACB, PROS1, PRRG4, PRRT4, PSAP, PSTPIP1, PTGFR, PTK7, PTPRG,
PTPRH, PTPRK, PTPRS, PYGB, QSOX1, RAB11FIP3, RAB27B, RAB32, RAB3IL1, RAET1E, RAET1G, RAET1L, RALGDS, RAMP2, RAPGEF4, RARG, RARS1, RASAL2, RASGRP1, RASGRP2, RASSF5, RBM7, RBMS1, RBP4, RBPMS,
RCBTB2, RCC2, RCHY1, RCL1, RCSD1, RDH10, REC8, RECQL, REP15, RERG, RFTN2, RGMA, RHOB, RIC1, RIGI, RILP, RILPL2, RIN2, RIPOR3, RIT1, RLF, RMDN2, RMDN3, RNASEL, RNF115,
RNF122, RNF144B, RNF185, RNF213, RNF41, ROCK1, RORB, ROS1, RPL22L1, RPS6KA1, RPS6KA3, RSL24D1, RSPO3, RSRC1, RTL6, RUNX1T1, RUNX2, S1PR3, SAA1, SAA2, SAMD4A, SAMD5, SAMD9L, SCCPDH, SCNN1A,
SCRG1, SCYL3, SEC14L2, SELENOP, SEMA4C, SERAC1, SERPINE2, SERPINH1, SETD5, SFT2D2, SGIP1, SGPL1, SH3BP2, SH3RF2, SHANK1, SHFL, SIAE, SIAH2, SIM2, SIPA1L1, SIRPA, SIX2, SIX4, SLC16A1, SLC1A4,
SLC20A1, SLC22A23, SLC22A3, SLC29A4, SLC2A5, SLC31A2, SLC35F5, SLC35G1, SLC35G2, SLC36A4, SLC37A2, SLC38A4, SLC38A6, SLC3A2, SLC49A3, SLC61A1, SLC71A2, SLC7A2, SLC7A5, SMARCA2, SMARCC1, SMARCD1, SMIM29, SMPDL3A, SMYD3,
SNED1, SNRNP35, SOX6, SP110, SPAG4, SPATA45, SPATA6, SPATS2L, SPECC1L, SPNS2, SPRY4, SPTAN1, SRC, SRD5A1, SRSF6, SSB, ST3GAL5, ST3GAL6, STARD13, STEAP1, STEAP1B, STIMATE, STK25, STOM, STOML1,
STRA6, STUB1, SULT4A1, SUSD2, SUSD6, SVEP1, SWAP70, SYNE1, SYNM, SYT11, TACC1, TAF1D, TAF8, TAF9B, TANC1, TAOK3, TASP1, TAX1BP1, TBC1D12, TBXAS1, TCEAL1, TCFL5, TDG, TEAD4, TECPR1,
TENM3, TENM4, TESK1, TET2, TET3, TEX2, TEX9, TFB1M, TGFBR1, TGFBR3, TGIF2, TGM5, THOC5, TIMP3, TJP2, TLE2, TLN1, TM4SF1, TMCC2, TMEM119, TMEM132A, TMEM150C, TMEM164, TMEM171, TMEM178A,
TMEM248, TMEM37, TMEM51, TMEM87A, TMEM88, TMX1, TNFAIP1, TNFAIP2, TNFAIP6, TNFRSF19, TNFSF18, TNK1, TNK2, TNPO1, TNRC6B, TNS3, TOB1, TOR1AIP1, TP53BP2, TP63, TPD52L2, TPI1, TPM1, TPTEP2-CSNK1E, TRHDE,
TRIB2, TRIM32, TRUB1, TSPAN14, TSR3, TTC7A, TTC8, TTL, TTLL6, TUFT1, TXLNB, UACA, UAP1L1, UBE2E3, UBE2O, UBE2QL1, ULBP1, ULBP2, ULBP3, UMAD1, UNC119, UNC13B, UQCRC1, USP25, USP35,
USP54, UTRN, UXS1, VAMP5, VDAC2, VEGFC, VIT, VLDLR, VPS13C, VPS41, VSTM4, VWA5A, WASF1, WASF3, WDR17, WDR45B, WIPF1, WNK1, WNT5B, WRN, WWP2, XBP1, ZBTB47, ZDHHC2, ZDHHC3,
ZEB1, ZFHX4, ZFP14, ZFYVE27, ZHX3, ZMAT4, ZMPSTE24, ZMYM2, ZMYM3, ZNF185, ZNF280B, ZNF292, ZNF358, ZNF436, ZNF609, ZNF623, ZNF644, ZNF654, ZNF703, ZNRF1
